# axon extension involved in axon guidance

Organism: Homo sapiens
Source: miEAA, miRPathDB GO Biological process mature

microRNAs (5):
hsa-miR-218-5p, hsa-miR-21-5p, hsa-miR-126-3p, hsa-miR-1-5p, hsa-miR-206
